Skin Abnormalities
Homo sapiens, Harmonizome dataset CTD Gene-Disease Associations

Link: http://ctdbase.org/detail.go?type=disease&acc=MESH:D012868
Set type: disease
Association: gene-disease associations by manual literature curation
Measurement: association by literature curation

Genes (57):
GORAB, APAF1, ERCC2, FGFR2, ZNF469, IRF6, TP63, CHUK, SUPV3L1, MMP2, S100A8, ATP7A, ADA2, ECI1, HMOX1, QKI, IGFBP3, C1S, PTK2B, ACO1, MPO, IGF1, SERPINB2, SLIT3, TAGLN,
NUDT4, PRDX2, S100A9, CASP3, ETFDH, HSPA9, STX3, FGF1, AQP10, ERBB4, HAO2, SUCLG1, CDK5, IER3, RAC2, LOXL2, BIRC5, ZBTB16, CASP8, SOX17, HOXB3, TMEM97, PROCR, SFRP2, CAMK2B,
SLC39A8, TIMP2, CA3, TNNI3, XYLT1, APP, COL6A1
